GO term: sulfate adenylyltransferase (ADP) activity
Species: Candida albicans SC5314
Database: Gene Ontology annotations
Description: Catalysis of the reaction: ADP + H+ + sulfate = 5'-adenylyl sulfate + phosphate.
Identifier: GO:0004780
Synonyms: ADP:sulfate adenylyltransferase activity; sulphate adenylyltransferase (ADP) activity
Parent terms: is a sulfate adenylyltransferase activity
Aspect: molecular function
Evidence codes: IBA biological aspect of ancestor

Genes annotated directly (2):
- APA2 (bifunctional AP-4-A phosphorylase/ADP sulfurylase): enables, IBA
- FHL1 (Fhl1p): enables, IBA
